CAMKV
Homo sapiens, Enrichr library huMAP

Set type: proteins that physically interact with the named protein or belong to its complex
Resource: http://proteincomplexes.org/

Genes (30):
AMPH, ATP4A, CALB2, CAMK2A, CDH13, CNTN1, CRMP1, DPYSL3, EPB41L1, GNG2, GRIA2, H2BC13, HPCA, L1CAM, MAP2, MAPT, NAPB, NCALD, PPP3R1, RAB3A, RAB6B, SNAP91, SNCB, STX1A, STX1B,
STXBP1, SYN1, SYN2, SYT1, VSNL1
